Organism: Homo sapiens
Source: Gene Ontology annotations
Aspect: cellular component
Evidence codes: IBA biological aspect of ancestor; IDA direct assay; IEA electronic annotation; ISS sequence or structural similarity; NAS non-traceable author statement; TAS traceable author statement

Genes annotated directly (39):
- TANC2 (tetratricopeptide repeat, ankyrin repeat and coiled-coil containing 2): is active in, IBA | located in, IDA PMID:30021165; IEA
- SHANK1 (SH3 and multiple ankyrin repeat domains 1): is active in, IBA | located in, ISS; IEA
- PRKAR2B (protein kinase cAMP-dependent type II regulatory subunit beta): located in, ISS (part of hippocampal neuron); IEA
- SHANK2 (SH3 and multiple ankyrin repeat domains 2): is active in, IBA | located in, ISS; IEA
- GRIA1 (glutamate ionotropic receptor AMPA type subunit 1): is active in, IBA | located in, ISS (part of hippocampal neuron); ISS; IEA
- CAMK2A (calcium/calmodulin dependent protein kinase II alpha): located in, IDA PMID:28130356; IEA
- PPFIA2 (PPFI scaffold protein A2): located in, IDA PMID:30021165; IEA
- GABRG2 (gamma-aminobutyric acid type A receptor subunit gamma2): is active in, IDA PMID:25025157
- KCND2 (potassium voltage-gated channel subfamily D member 2): is active in, IBA | located in, NAS PMID:11102480; ISS; IEA
- SYT11 (synaptotagmin 11): located in, ISS (part of hippocampal neuron)
- APP (amyloid beta precursor protein): located in, IDA PMID:11988176
- DGKI (diacylglycerol kinase iota): located in, IDA PMID:21119615
- GRID2 (glutamate ionotropic receptor delta type subunit 2): is active in, IBA | located in, ISS; IEA
- PPP3CA (protein phosphatase 3 catalytic subunit alpha): located in, IDA PMID:22343722; IEA
- STX4 (syntaxin 4): located in, IDA PMID:20434989
- FCGR2B (Fc gamma receptor IIb): located in, ISS PMID:26683154
- MAPT (microtubule associated protein tau): located in, TAS PMID:28386764
- ARF4 (ARF GTPase 4): located in, IDA PMID:23050017
- GABRB3 (gamma-aminobutyric acid type A receptor subunit beta3): is active in, IDA PMID:25025157
- GRIA4 (glutamate ionotropic receptor AMPA type subunit 4): is active in, IBA | located in, ISS (part of hippocampal neuron)
- GPHN (gephyrin): is active in, IDA PMID:25025157
- CDKL5 (cyclin dependent kinase like 5): is active in, ISS
- NLGN1 (neuroligin 1): located in, ISS (part of hippocampal neuron)
- FRMPD4 (FERM and PDZ domain containing 4): is active in, IBA | located in, IDA PMID:19118189; IEA
- ZNF804A (zinc finger protein 804A): located in, IDA (part of neural stem cell) PMID:27837918; IEA
- ZDHHC12 (zDHHC palmitoyltransferase 12): is active in, IDA PMID:25025157
- ACTN2 (actinin alpha 2): located in, TAS PMID:15841212
- SLC1A1 (solute carrier family 1 member 1): located in, ISS (part of pyramidal neuron); ISS (part of hippocampal neuron; part of CA1 field of hippocampus; part of asymmetric synapse; part of hippocampal neuron; part of CA3 field of hippocampus)
- DLG4 (discs large MAGUK scaffold protein 4): located in, ISS; ISS (part of hippocampal neuron); IEA
- SYNPO (synaptopodin): located in, TAS PMID:15841212; IEA
- BLOC1S6 (biogenesis of lysosomal organelles complex 1 subunit 6): is active in, IEA
- EPHA4 (EPH receptor A4): located in, ISS (part of hippocampal neuron); IEA
- GABRA1 (gamma-aminobutyric acid type A receptor subunit alpha1): is active in, IDA PMID:25025157
- PTCHD1 (patched domain containing 1): located in, IDA PMID:33856728; IEA
- ABI2 (abl interactor 2): is active in, ISS
- GABRB2 (gamma-aminobutyric acid type A receptor subunit beta2): is active in, IDA PMID:25025157
- HIP1R (huntingtin interacting protein 1 related): located in, ISS PMID:12650982
- ABI3 (ABI family member 3): located in, ISS; ISS (existence overlaps negative regulation of actin filament polymerization; part of hippocampal neuron); ISS (part of hippocampal neuron); ISS (part of hippocampal neuron; existence overlaps long-term synaptic potentiation)
- GRIA2 (glutamate ionotropic receptor AMPA type subunit 2): is active in, IBA | located in, NAS PMID:20032460

Genes annotated directly: located in, IEA (70):
- GABBR1 (gamma-aminobutyric acid type B receptor subunit 1)
- GRM5 (glutamate metabotropic receptor 5)
- KIF3B (kinesin family member 3B)
- BAIAP2 (BAR/IMD domain containing adaptor protein 2)
- PSD (pleckstrin and Sec7 domain containing)
- ANKS1B (ankyrin repeat and sterile alpha motif domain containing 1B)
- ARHGAP32 (Rho GTPase activating protein 32)
- SEPTIN11 (septin 11)
- IGF2BP1 (insulin like growth factor 2 mRNA binding protein 1)
- MYH10 (myosin heavy chain 10)
- ZMYND8 (zinc finger MYND-type containing 8)
- PTEN (phosphatase and tensin homolog)
- RPH3A (rabphilin 3A)
- DVL1 (dishevelled segment polarity protein 1)
- FBXO2 (F-box protein 2)
- GRIN2A (glutamate ionotropic receptor NMDA type subunit 2A)
- LPAR1 (lysophosphatidic acid receptor 1)
- ABR (ABR activator of RhoGEF and GTPase)
- CD3E (CD3 epsilon subunit of T-cell receptor complex)
- BCR (BCR activator of RhoGEF and GTPase)
- EPHB2 (EPH receptor B2)
- LRRC7 (leucine rich repeat containing 7)
- P2RX6 (purinergic receptor P2X 6)
- LAMA2 (laminin subunit alpha 2)
- ALS2 (alsin Rho guanine nucleotide exchange factor ALS2)
- SORCS2 (sortilin related VPS10 domain containing receptor 2)
- PALMD (palmdelphin)
- HAP1 (huntingtin associated protein 1)
- NEGR1 (neuronal growth regulator 1)
- HOMER1 (homer scaffold protein 1)
- KCNJ2 (potassium inwardly rectifying channel subfamily J member 2)
- MYL7 (myosin light chain 7)
- PPP1CA (protein phosphatase 1 catalytic subunit alpha)
- ITSN1 (intersectin 1)
- GRM3 (glutamate metabotropic receptor 3)
- NOS1 (nitric oxide synthase 1)
- ASIC2 (acid sensing ion channel subunit 2)
- MT3 (metallothionein 3)
- STRN4 (striatin 4)
- NTSR1 (neurotensin receptor 1)
- PALM (paralemmin)
- CRYAB (crystallin alpha B)
- FARP1 (FERM, ARH/RhoGEF and pleckstrin domain protein 1)
- ABHD17C (abhydrolase domain containing 17C, depalmitoylase)
- MAP1B (microtubule associated protein 1B)
- IQSEC2 (IQ motif and Sec7 domain ArfGEF 2)
- SLC8A2 (solute carrier family 8 member A2)
- CFL1 (cofilin 1)
- NLGN4Y (neuroligin 4 Y-linked)
- PPP1CC (protein phosphatase 1 catalytic subunit gamma)
- ATP1A2 (ATPase Na+/K+ transporting subunit alpha 2)
- DRD2 (dopamine receptor D2)
- ABHD17A (abhydrolase domain containing 17A, depalmitoylase)
- FXR1 (FMR1 autosomal homolog 1)
- SLC8A3 (solute carrier family 8 member A3)
- CTTN (cortactin)
- PPP1R9B (protein phosphatase 1 regulatory subunit 9B)
- ITGB1 (integrin subunit beta 1)
- DNAJB1 (DnaJ heat shock protein family (Hsp40) member B1)
- ADGRB1 (adhesion G protein-coupled receptor B1)
- CPEB4 (cytoplasmic polyadenylation element binding protein 4)
- GPM6A (glycoprotein M6A)
- ADORA1 (adenosine A1 receptor)
- ITPKA (inositol-trisphosphate 3-kinase A)
- PRRT2 (proline rich transmembrane protein 2)
- NGFR (nerve growth factor receptor)
- NLGN4X (neuroligin 4 X-linked)
- NLGN2 (neuroligin 2)
- ABHD17B (abhydrolase domain containing 17B, depalmitoylase)
- EEF2K (eukaryotic elongation factor 2 kinase)

Genes annotated directly: located in, ISS; IEA (20):
- RGS14 (regulator of G protein signaling 14)
- STRN (striatin)
- NEURL1 (neuralized E3 ubiquitin protein ligase 1)
- DTNBP1 (dystrobrevin binding protein 1)
- CRIPT (CXXC repeat containing interactor of PDZ3 domain)
- ARC (activity regulated cytoskeleton associated protein)
- FMR1 (fragile X messenger ribonucleoprotein 1)
- ARFGEF2 (ARF guanine nucleotide exchange factor 2)
- SYNDIG1 (synapse differentiation inducing 1)
- MTMR2 (myotubularin related protein 2)
- DIP2A (DIP2 acetate--CoA ligase A)
- GIPC1 (GIPC PDZ domain containing family member 1)
- CNIH2 (cornichon family AMPA receptor auxiliary protein 2)
- TENM2 (teneurin transmembrane protein 2)
- CTTNBP2 (cortactin binding protein 2)
- NR1D1 (nuclear receptor subfamily 1 group D member 1)
- PDLIM4 (PDZ and LIM domain 4)
- DRD1 (dopamine receptor D1)
- DOCK10 (dedicator of cytokinesis 10)
- PTPRO (protein tyrosine phosphatase receptor type O)

Genes annotated directly: located in, ISS (6):
- CDK5R1 (cyclin dependent kinase 5 regulatory subunit 1)
- DLG3 (discs large MAGUK scaffold protein 3)
- DNM3 (dynamin 3)
- GRIN1 (glutamate ionotropic receptor NMDA type subunit 1)
- MPP2 (MAGUK p55 scaffold protein 2)
- SIPA1L1 (signal induced proliferation associated 1 like 1)

Genes annotated directly: is active in, IBA | located in, IEA (7):
- ARHGAP44 (Rho GTPase activating protein 44)
- LZTS1 (leucine zipper tumor suppressor 1)
- LZTS3 (leucine zipper tumor suppressor family member 3)
- OPHN1 (oligophrenin 1)
- SEZ6 (seizure related 6 homolog)
- SHANK3 (SH3 and multiple ankyrin repeat domains 3)
- SRGAP2 (SLIT-ROBO Rho GTPase activating protein 2)

Genes annotated directly: is active in, IBA (14):
KCNA4 GRIA3 APBA2 APBA1 AKAP5 RHOA APBA3 GRID1 SRGAP2C SRGAP2B KCND3 KCND1 KCNN2 NTRK2

Complexes and other annotated entities (1):
- Amyloid-beta protein 42 oligomeric complex: colocalizes with, NAS PMID:15537891; TAS PMID:19188609 | located in, TAS PMID:17251419; IDA (part of hippocampal neuron) PMID:20032460

Further genes annotated to more specific terms (21):
- ATP2B2 (ATPase plasma membrane Ca2+ transporting 2)
- ATP6AP2 (ATPase H+ transporting accessory protein 2)
- CLCN2 (chloride voltage-gated channel 2)
- DAGLA (diacylglycerol lipase alpha)
- DDN (dendrin)
- GPER1 (G protein-coupled estrogen receptor 1)
- HPCA (hippocalcin)
- ICAM5 (intercellular adhesion molecule 5)
- KCNC3 (potassium voltage-gated channel subfamily C member 3)
- LRRC4C (leucine rich repeat containing 4C)
- NRGN (neurogranin)
- OPRD1 (opioid receptor delta 1)
- PPFIA1 (PPFI scaffold protein A1)
- RGS7BP (regulator of G protein signaling 7 binding protein)
- SHISA6 (shisa family member 6)
- SHISA7 (shisa family member 7)
- SHISA8 (shisa family member 8)
- SHISA9 (shisa family member 9)
- SLC9A5 (solute carrier family 9 member A5)
- TACR3 (tachykinin receptor 3)
- TRPV1 (transient receptor potential cation channel subfamily V member 1)

GO term: dendritic spine
A small, membranous protrusion from a dendrite that forms a postsynaptic compartment, typically receiving input from a single presynapse. They function as partially isolated biochemical and an electrical compartments. Spine morphology is variable:they can be thin, stubby, mushroom, or branched, with a continuum of intermediate morphologies. They typically terminate in a bulb shape, linked to the dendritic shaft by a restriction. Spine remodeling is though to be involved in synaptic plasticity.
Identifier: GO:0043197
Synonyms: dendrite spine
Parent terms: is a neuron spine; is a postsynapse; part of dendrite
Child terms with annotated genes: dendritic spine membrane (19); dendritic spine neck (1); dendritic spine head (7); dendritic spine cytoplasm (1); spine apparatus (4)
